oculocutaneous albinism type VII
Homo sapiens, Alliance of Genome Resources disease annotations

An oculocutaneous albinism that has material basis in an autosomal recessive mutation of C10orf11 on chromosome 10q22.2-q22.3.

Identifier: DOID:0070100
Synonyms: OCA7; oculocutaneous albinism type 7
Parent terms: is a Nonsyndromic Oculocutaneous Albinism
Evidence codes: IAGP association of genotype and phenotype

Associated genes (1):
- LRMDA (leucine rich melanocyte differentiation associated): implicated, IAGP
